Relations of Homo sapiens C19orf25 in curated interaction databases, through Pathway Commons

C19orf25 interacts with APEX1 (BioGRID) [PMID 28986522]; APLNR (IntAct/BioGRID) [PMID 28514442, 33961781]; ARFIP2 (IntAct/BioGRID) [PMID 32296183]; BAIAP2 (IntAct/BioGRID) [PMID 21516116, 25416956]; BNIP1 (BioGRID) [PMID 33961781, 35271311]; BORCS6 (IntAct/BioGRID) [PMID 32296183, 34079125]; BRME1 (IntAct/BioGRID/HPRD) [PMID 16189514]; BSG (IntAct/BioGRID) [PMID 26186194, 28514442, 33961781]; CANX (IntAct/BioGRID) [PMID 29568061]; CCDC85B (IntAct/BioGRID/HPRD) [PMID 16189514]; CEP170P1 (IntAct/BioGRID) [PMID 16189514]; COPS9 (BioGRID) [PMID 22939629]; CRX (IntAct/BioGRID) [PMID 32296183]; DDIT4L (IntAct/BioGRID) [PMID 32296183]; DGCR2 (BioGRID) [PMID 33961781]; DNAJB3 (BioGRID) [PMID 33961781]; DNAJC1 (BioGRID) [PMID 33957083]; DNAJC16 (BioGRID) [PMID 33957083]; DNAJC25 (BioGRID) [PMID 33957083]; DRC12 (IntAct/BioGRID) [PMID 32296183]; DUT (BioGRID) [PMID 22939629]; EFNA4 (BioGRID) [PMID 33961781]; EIPR1 (BioGRID) [PMID 33961781]; EPS8 (IntAct/BioGRID) [PMID 25416956]; F2RL1 (IntAct/BioGRID) [PMID 28514442].
C19orf25 interacts with FAM234A (BioGRID) [PMID 33961781]; FOS (IntAct) [PMID 32814053]; FTO (BioGRID) [PMID 33961781]; GNB1L (BioGRID) [PMID 33961781]; GPR141 (BioGRID) [PMID 33961781]; GPR17 (BioGRID) [PMID 33961781]; H2AP (BioGRID) [PMID 33961781]; HDHD3 (BioGRID) [PMID 33961781]; HNRNPH1 (BioGRID) [PMID 26760575]; HNRNPH2 (BioGRID) [PMID 22939629]; HSD17B8 (BioGRID) [PMID 33961781]; HTR2C (IntAct/BioGRID) [PMID 28514442]; IDE (BioGRID) [PMID 33961781]; INSR (IntAct/BioGRID) [PMID 35384245]; INSYN1 (IntAct/BioGRID) [PMID 32296183]; KLHL24 (BioGRID) [PMID 33961781]; KRT75 (IntAct/BioGRID) [PMID 32296183]; KRTAP1-3 (IntAct/BioGRID) [PMID 32296183]; KRTAP10-8 (IntAct/BioGRID) [PMID 32296183]; MAPK1 (BioGRID) [PMID 33961781]; MAPK3 (BioGRID) [PMID 33961781]; MAPK9 (BioGRID) [PMID 33961781]; MEI4 (IntAct/BioGRID) [PMID 32296183]; MFNG (BioGRID) [PMID 33961781]; NAPA (BioGRID) [PMID 33961781].
C19orf25 interacts with NBAS (BioGRID) [PMID 33961781]; NECAB2 (IntAct/BioGRID) [PMID 32296183]; OCIAD1 (BioGRID) [PMID 33961781]; OTULINL (BioGRID) [PMID 31056421]; P2RY12 (IntAct/BioGRID) [PMID 26186194, 28514442, 33961781]; P2RY6 (IntAct/BioGRID) [PMID 30833792]; P2RY8 (IntAct/BioGRID) [PMID 26186194, 28514442, 33961781]; PACC1 (IntAct/BioGRID) [PMID 28514442, 33961781]; PLCG1 (BioGRID) [PMID 33961781]; PNMA3 (IntAct/BioGRID) [PMID 32296183]; PNPO (BioGRID) [PMID 33961781]; PTPN1 (BioGRID) [PMID 32877691]; PTPRJ (IntAct/BioGRID) [PMID 27880917]; PTPRN (BioGRID) [PMID 27432908]; RAB7A (BioGRID) [PMID 34432599]; RABEP2 (BioGRID) [PMID 33961781]; REEP5 (BioGRID) [PMID 34079125]; RINT1 (IntAct/BioGRID) [PMID 28514442, 32296183, 33961781]; S1PR4 (BioGRID) [PMID 33961781]; SAT1 (IntAct/BioGRID) [PMID 25416956]; SCARA3 (BioGRID) [PMID 26186194]; SCFD1 (BioGRID) [PMID 33961781]; SCFD2 (IntAct/BioGRID) [PMID 28514442, 33961781]; SCLT1 (IntAct/BioGRID) [PMID 26638075]; SEC22B (IntAct/BioGRID) [PMID 28514442, 33961781].
C19orf25 interacts with SEC63 (BioGRID) [PMID 33957083]; SLC15A1 (IntAct/BioGRID) [PMID 28514442]; SLC30A4 (IntAct/BioGRID) [PMID 26186194, 28514442, 33961781]; SSX2IP (IntAct/BioGRID) [PMID 26638075]; ST7 (BioGRID) [PMID 29395067]; STX18 (BioGRID) [PMID 33961781]; TDP2 (BioGRID) [PMID 33961781]; TFPT (IntAct/BioGRID) [PMID 32296183]; TRIM65 (BioGRID) [PMID 33961781]; UNC93B1 (IntAct/BioGRID) [PMID 30833792]; UQCRC1 (IntAct) [PMID 32814053]; USE1 (IntAct/BioGRID) [PMID 26186194, 28514442, 33961781]; VAMP4 (BioGRID) [PMID 33961781]; VAMP5 (BioGRID) [PMID 33961781]; VPS51 (BioGRID) [PMID 33961781]; VTI1B (BioGRID) [PMID 26186194]; WDR45B (BioGRID) [PMID 33961781]; ZRANB1 (BioGRID) [PMID 35944360]; ZW10 (IntAct/BioGRID) [PMID 15824131, 33961781].